Decreased Body Fat Mass MP:0014143
Mus musculus, Enrichr library MGI Mammalian Phenotype Level 4 2024

Set type: genes associated with a phenotype
Resource: http://www.informatics.jax.org/

Genes (37):
Abhd6, C1qtnf1, C1qtnf2, Chd7, Cnot3, Creb3, Dmd, Fbn1, Foxa3, G0s2, Gcgr, Herc2, Htr2c, INS, Kmt2d, Lpar1, Lpin1, Lypd3, Mir92b, Mtarc2, Notum, Nr2c2, Pparg, Ppargc1a, Ppp1r3g,
Rps9, Scube3, Sh3pxd2b, Stim1, Tbl1xr1, Tchp, Tg, Tmem68, Traf2, Usp20, Wars2, Zbtb22
